Organism: Xenopus laevis
Source: Alliance of Genome Resources disease annotations
Evidence codes: IEA electronic annotation

Associated genes (2):
- vps37a.L (vacuolar protein sorting 37 homolog A L homeolog): implicated via orthology, IEA based on VPS37A (Hsa)
- vps37a.S (vacuolar protein sorting 37 homolog A S homeolog): implicated via orthology, IEA based on VPS37A (Hsa)

Disease: hereditary spastic paraplegia 53
A hereditary spastic paraplegia that has material basis in mutation in the VPS37A gene on chromosome 8p22.
Identifier: DOID:0110805
Synonyms: autosomal recessive spastic paraplegia 53; autosomal recessive spastic paraplegia type 53; SPG53
Parent terms: is a autosomal recessive disease; is a hereditary spastic paraplegia
